Organism: Homo sapiens
Source: Harmonizome dataset TargetScan Predicted Conserved microRNA Targets
Set type: microRNA
Association: target gene-microRNA associations predicted using conserved miRNA seed sequences
Measurement: association by computational motif search

Genes (179):
BMP7, FOXD3, RXRA, MAP3K2, SNAP25, OTUD6B, INHBB, SHOX2, SORL1, LRRTM3, GAL3ST4, CPEB4, SLC24A4, PRDM4, GABRB3, B4GALNT4, VCAN, TGFA, SKIL, RAB39B, PMPCB, UBE2D3, NDST3, ACADSB, OSBPL6,
SMYD1, TRPV3, SRGAP2, ADAM9, OTUD1, MCCC2, FAM184B, EML4, HOXA10, GAP43, SERPINF2, CNTNAP2, IPMK, ZFPM2, MR1, ZFHX2, BBC3, MEP1A, LRRFIP2, RBMS3, EDEM3, CHIC1, LNPK, ZCCHC14, BACH1,
LSM14A, COXFA4, DROSHA, RAP1A, HS6ST1, TMEM196, SBF2, SOCS6, RC3H1, DMRTB1, GNG2, METTL8, USP47, OTP, RALGPS2, ABI2, SOX21, SOST, CYP51A1, KLF12, HSD17B6, AEBP2, MBD2, SPSB4, FXR1,
ARMC8, TMED5, ELAVL1, FAM120A, ZNF654, SH2D4B, AGFG1, POU2F1, APPBP2, GRIA2, SEMA3A, STAM, RASSF4, ADGRA2, CERS6, NCS1, APC, SYNM, MIEF1, GDAP1, PPP2CA, ACVR1C, KPNA4, OPA1, CYBB,
ADIPOR2, SELENOM, SHC4, EIF4E3, ANKRD13C, ARPC5, IKZF4, MED29, KMT2C, SSR3, KIAA0319L, FAM131B, POLI, LMO4, FCRL5, TRAF6, MLEC, LIN28A, AKNA, UBE2N, ANKRD12, ATG2B, FAM199X, USP7, DLD,
ARPP19, TM9SF3, VGLL3, E2F1, RPS6KA3, TBX15, SF3A1, MNT, PPP2R2C, LINC03040, MTDH, CC2D1B, ACSL4, KITLG, TPRG1, PLAG1, LRRK1, FOXP1, CREBZF, IGDCC3, IRS1, DCP1A, SETD7, SPTBN1, KPNA1,
DCUN1D5, ZNF516, UBE4A, GPAT4, MAP3K13, ZNF704, OTUD7B, SH3TC2, PDE4D, SELENOI, SLC15A2, ERG, TAOK1, LPP, HIPK2, RTL10, MCTP2, DENND5B, ATP2B2, LPGAT1, PCDH11Y, MCTS1, GFPT1, NR2C2, CDC73,
KIAA1549L, ONECUT2, SECISBP2L, MITF

Set: hsa-miR-1298
microRNA 1298. microRNAs (miRNAs) are short (20-24 nt) non-coding RNAs that are involved in post-transcriptional regulation of gene expression in multicellular organisms by affecting both the stability and translation of mRNAs. miRNAs are transcribed by RNA polymerase II as part of capped and polyadenylated primary transcripts (pri-miRNAs) that can be either protein-coding or non-coding. The primary transcript is cleaved by the Drosha ribonuclease III enzyme to produce an approximately 70-nt stem-loop precursor miRNA (pre-miRNA), which is further cleaved by the cytoplasmic Dicer ribonuclease to generate the mature miRNA and antisense miRNA star (miRNA*) products. The mature miRNA is incorporated into a RNA-induced silencing complex (RISC), which recognizes target mRNAs through imperfect base pairing with the miRNA and most commonly results in translational inhibition or destabilization of the target mRNA. The RefSeq represents the predicted microRNA stem-loop. [provided by RefSeq, Sep 2009] (NCBI Entrez Gene Database, 100302153)
Link: http://www.targetscan.org/cgi-bin/targetscan/vert_70/targetscan.cgi?mirg=hsa-miR-1298
